Organism: Xenopus tropicalis
Source: Alliance of Genome Resources disease annotations
Evidence codes: IEA electronic annotation

Associated genes (318):
- igf1: implicated via orthology, IEA based on IGF1 (Hsa), Igf1 (Rno) | marker via orthology, IEA based on Igf1 (Rno)
- ace2 (angiotensin converting enzyme 2): marker via orthology, IEA based on Ace2 (Rno)
- mhc1-uba13.3: implicated via orthology, IEA based on HFE (Hsa) | marker via orthology, IEA based on AZGP1 (Hsa)
- fn1: implicated via orthology, IEA based on Fn1 (Rno)
- kdr: marker via orthology, IEA based on KDR (Hsa)
- gsn: marker via orthology, IEA based on Gsn (Rno)
- anxa1 (annexin A1 gene 1): marker via orthology, IEA based on Anxa1 (Rno)
- smad3: marker via orthology, IEA based on Smad3 (Rno)
- wdr35: marker via orthology, IEA based on Wdr35 (Rno)
- mapk1: marker via orthology, IEA based on Mapk1 (Rno)
- mhc2-dab: implicated via orthology, IEA based on HLA-DQB1 (Hsa), HLA-DRB1 (Hsa)
- egr1: marker via orthology, IEA based on Egr1 (Rno)
- serpinc1: implicated via orthology, IEA based on SERPINC1 (Hsa)
- serpina1: implicated via orthology, IEA based on SERPINA1 (Hsa)
- tgfb1: marker via orthology, IEA based on Tgfb1 (Rno); IEA based on TGFB1 (Hsa), Tgfb1 (Rno)
- tf: marker via orthology, IEA based on Tf (Rno)
- crp.2 (C-reactive protein, pentraxin-related, gene 2): marker via orthology, IEA based on CRP (Hsa), Crp (Rno)
- rgs2 (regulator of G-protein signaling 2): marker via orthology, IEA based on Rgs2 (Rno)
- LOC100490728: marker via orthology, IEA based on AZGP1 (Hsa) | implicated via orthology, IEA based on HFE (Hsa)
- bmp4: marker via orthology, IEA based on Bmp4 (Rno)
- sparc: implicated via orthology, IEA based on Sparc (Rno)
- cpeb1: marker via orthology, IEA based on CPEB1 (Hsa)
- arrb2: marker via orthology, IEA based on ARRB2 (Hsa), Arrb2 (Rno)
- LOC100491547: marker via orthology, IEA based on Mmp3 (Rno)
- smad7 (SMAD family member 7): marker via orthology, IEA based on SMAD7 (Hsa)
- igf2: marker via orthology, IEA based on IGF2 (Hsa)
- LOC100494743: implicated via orthology, IEA based on ICAM1 (Hsa) | marker via orthology, IEA based on Icam1 (Rno)
- apoa1: implicated via orthology, IEA based on Apoa1 (Rno) | marker via orthology, IEA based on APOA1 (Hsa)
- reln: marker via orthology, IEA based on RELN (Hsa), Reln (Rno)
- flt1: marker via orthology, IEA based on Flt1 (Rno)
- cxcl9: marker via orthology, IEA based on CXCL10 (Hsa)
- igf1r: marker via orthology, IEA based on Igf1r (Rno) | implicated via orthology, IEA based on IGF1R (Hsa)
- LOC100496716: marker via orthology, IEA based on IL18 (Hsa)
- pdia3: marker via orthology, IEA based on PDIA3 (Hsa); IEA based on Pdia3 (Rno)
- mhc1-uba5: marker via orthology, IEA based on AZGP1 (Hsa) | implicated via orthology, IEA based on HFE (Hsa)
- ogg1: marker via orthology, IEA based on Ogg1 (Rno)
- tgfb2: marker via orthology, IEA based on TGFB2 (Hsa)
- ddc: marker via orthology, IEA based on Ddc (Rno)
- fgg: marker via orthology, IEA based on Fgg (Rno)
- LOC101731406: marker via orthology, IEA based on PLAUR (Hsa)
- pdgfrb (platelet-derived growth factor receptor, beta polypeptide): implicated via orthology, IEA based on Pdgfrb (Rno)
- mhc1-uaa: marker via orthology, IEA based on AZGP1 (Hsa) | implicated via orthology, IEA based on HFE (Hsa)
- gdf1: marker via orthology, IEA based on GDF1 (Hsa)
- nos2: marker via orthology, IEA based on Nos2 (Rno)
- mhc1-uba2.2: marker via orthology, IEA based on AZGP1 (Hsa) | implicated via orthology, IEA based on HFE (Hsa)
- LOC100489587: marker via orthology, IEA based on Crp (Rno)
- LOC100498375: marker via orthology, IEA based on Muc2 (Rno)
- LOC100485405: marker via orthology, IEA based on Muc2 (Rno)
- LOC116412419: marker via orthology, IEA based on PLAUR (Hsa)
- adipoq: marker via orthology, IEA based on ADIPOQ (Hsa)
- rbp4: marker via orthology, IEA based on Rbp4 (Rno); IEA based on RBP4 (Hsa)
- gdf3: marker via orthology, IEA based on GDF1 (Hsa)
- mhc1-uba16.3: implicated via orthology, IEA based on HFE (Hsa) | marker via orthology, IEA based on AZGP1 (Hsa)
- lep: implicated via orthology, IEA based on Lep (Rno)
- mas1: marker via orthology, IEA based on Mas1 (Rno)
- LOC100496158: implicated via orthology, IEA based on Gsta4 (Rno)
- vcam1: marker via orthology, IEA based on Vcam1 (Rno)
- mmp13l: implicated via orthology, IEA based on Mmp13 (Rno)
- otc (ornithine transcarbamylase): marker via orthology, IEA based on Otc (Rno)
- idua: marker via orthology, IEA based on Idua (Rno)
- LOC101734074: implicated via orthology, IEA based on IFNL3 (Hsa), IFNL4 (Hsa); IEA based on IFNL4 (Hsa)
- il18: marker via orthology, IEA based on IL18 (Hsa)
- map1lc3a: marker via orthology, IEA based on MAP1LC3A (Hsa)
- fubp1: marker via orthology, IEA based on FUBP1 (Hsa)
- cd36: marker via orthology, IEA based on CD36 (Hsa)
- pros1: marker via orthology, IEA based on Pros1 (Rno)
- serpine1: implicated via orthology, IEA based on SERPINE1 (Hsa)
- pdgfra (platelet derived growth factor receptor alpha): implicated via orthology, IEA based on Pdgfra (Rno)
- creb1: implicated via orthology, IEA based on Creb1 (Rno)
- pla2g4a (phospholipase A2 group IVA): marker via orthology, IEA based on Pla2g4a (Rno)
- LOC100494903: implicated via orthology, IEA based on ICAM1 (Hsa) | marker via orthology, IEA based on Icam1 (Rno)
- LOC100494747: marker via orthology, IEA based on Muc2 (Rno)
- il17ra: marker via orthology, IEA based on Il17ra (Rno)
- agt: marker via orthology, IEA based on Agt (Rno)
- mhc1-uba16: implicated via orthology, IEA based on HFE (Hsa) | marker via orthology, IEA based on AZGP1 (Hsa)
- il1b: marker via orthology, IEA based on Il1b (Rno)
- abcb11.2 (ATP binding cassette subfamily B member 11, gene 2): implicated via orthology, IEA based on ABCB11 (Hsa)
- phkg2 (phosphorylase kinase, gamma 2 (testis)): implicated via orthology, IEA based on PHKG2 (Hsa)
- plat: implicated via orthology, IEA based on Plat (Rno)
- rhoa.2: marker via orthology, IEA based on Rhoa (Rno)
- skil: marker via orthology, IEA based on Skil (Rno)
- ccl5: implicated via orthology, IEA based on CCL5 (Hsa)
- lpcat1: marker via orthology, IEA based on Lpcat1 (Rno)
- stat3.2: implicated via orthology, IEA based on Stat3 (Rno)
- pnpla3: implicated via orthology, IEA based on PNPLA3 (Hsa)
- LOC100489735: marker via orthology, IEA based on Mmp3 (Rno)
- mfn2: marker via orthology, IEA based on Mfn2 (Rno)
- nos3: implicated via orthology, IEA based on Nos3 (Rno)
- cpeb4: marker via orthology, IEA based on CPEB4 (Hsa)
- c5: implicated via orthology, IEA based on C5 (Hsa)
- fgfr1 (fibroblast growth factor receptor 1): implicated via orthology, IEA based on Fgfr1 (Rno)
- drd4: implicated via orthology, IEA based on DRD4 (Hsa)
- tulp3 (TUB like protein 3): implicated via orthology, IEA based on TULP3 (Hsa)
- ccr2: marker via orthology, IEA based on CCR1 (Hsa)
- ccnd2 (cyclin D2): marker via orthology, IEA based on CCND2 (Hsa)
- entpd2: marker via orthology, IEA based on ENTPD2 (Hsa), Entpd2 (Rno)
- alb: marker via orthology, IEA based on ALB (Hsa); IEA based on Afp (Rno), Alb (Rno)
- ifng: implicated via orthology, IEA based on IFNG (Hsa)
- LOC100494113: marker via orthology, IEA based on Muc2 (Rno)
- cyp3a4.2: marker via orthology, IEA based on Cyp3a9 (Rno)
- LOC100495918 (C-type natriuretic peptide 1): marker via orthology, IEA based on NPPB (Hsa)
- LOC100485356: marker via orthology, IEA based on Muc2 (Rno)
- mhc1-uba13: marker via orthology, IEA based on AZGP1 (Hsa) | implicated via orthology, IEA based on HFE (Hsa)
- mhc1-uba7.2: implicated via orthology, IEA based on HFE (Hsa)
- LOC108644500: marker via orthology, IEA based on Icam1 (Rno)
- fgfr4: implicated via orthology, IEA based on FGFR4 (Hsa)
- mbl2: implicated via orthology, IEA based on MBL2 (Hsa)
- pdgfb: marker via orthology, IEA based on Pdgfb (Rno)
- ctla4: implicated via orthology, IEA based on CTLA4 (Hsa)
- azin1: implicated via orthology, IEA based on AZIN1 (Hsa)
- vegfa: marker via orthology, IEA based on VEGFA (Hsa)
- cyp3a4: marker via orthology, IEA based on Cyp3a9 (Rno)
- LOC100492329: marker via orthology, IEA based on Muc2 (Rno)
- cxcl10: marker via orthology, IEA based on CXCL10 (Hsa)
- hras: marker via orthology, IEA based on HRAS (Hsa)
- ifnl3 (interferon lambda 3 gene 1): implicated via orthology, IEA based on IFNL3 (Hsa)
- casp1: marker via orthology, IEA based on Casp12 (Rno)
- vdr: implicated via orthology, IEA based on VDR (Hsa)
- cxcl8a.2: marker via orthology, IEA based on CXCL8 (Hsa)
- cd36l: marker via orthology, IEA based on CD36 (Hsa)
- nfe2l2: implicated via orthology, IEA based on Nfe2l2 (Rno)
- LOC100490829: marker via orthology, IEA based on Crp (Rno)
- becn1: marker via orthology, IEA based on BECN1 (Hsa)
- ggt1: marker via orthology, IEA based on GGT1 (Hsa)
- il18bp: marker via orthology, IEA based on IL18BP (Hsa)
- htr2b: marker via orthology, IEA based on Htr2b (Rno)
- csf1r: marker via orthology, IEA based on CSF1R (Hsa)
- krt8: implicated via orthology, IEA based on KRT8 (Hsa)
- il10: implicated via orthology, IEA based on IL10 (Hsa), Il10 (Rno); IEA based on IL10 (Hsa)
- col1a1: marker via orthology, IEA based on Col1a1 (Rno)
- cdh3: marker via orthology, IEA based on Cdh1 (Rno)
- cldn1: marker via orthology, IEA based on CLDN1 (Hsa), Cldn1 (Rno)
- spint1: marker via orthology, IEA based on Spint1 (Rno)
- timp1: marker via orthology, IEA based on Timp1 (Rno)
- tert (telomerase reverse transcriptase): marker via orthology, IEA based on Tert (Rno)
- lepr: marker via orthology, IEA based on Lepr (Rno)
- tlr2: implicated via orthology, IEA based on Tlr2 (Rno)
- tlr3: implicated via orthology, IEA based on TLR3 (Hsa)
- MGC108147: marker via orthology, IEA based on Crp (Rno)
- mas1l: marker via orthology, IEA based on Mas1 (Rno)
- mhc1-uba7.5: implicated via orthology, IEA based on HFE (Hsa)
- ptk2: marker via orthology, IEA based on Ptk2 (Rno)
- mhc1-uba15 (major histocompatibility complex, class 1, UB alpha chain, subfamily 15): implicated via orthology, IEA based on HFE (Hsa)
- adamts13: marker via orthology, IEA based on ADAMTS13 (Hsa)
- LOC101731336: marker via orthology, IEA based on PLAUR (Hsa)
- arg2: marker via orthology, IEA based on Arg2 (Rno)
- pecam1: marker via orthology, IEA based on PECAM1 (Hsa)
- thpo (thrombopoietin): marker via orthology, IEA based on THPO (Hsa)
- th: marker via orthology, IEA based on Th (Rno)
- il6: marker via orthology, IEA based on Il6 (Rno)
- LOC100487054: marker via orthology, IEA based on Cyp3a9 (Rno)
- rxra: implicated via orthology, IEA based on RXRA (Hsa)
- apcs.3: marker via orthology, IEA based on CRP (Hsa), Crp (Rno)
- LOC100491214: marker via orthology, IEA based on Mmp3 (Rno)
- cenpc: implicated via orthology, IEA based on CENPC (Hsa)
- cdh1: marker via orthology, IEA based on Cdh1 (Rno)
- mhc1-uda: marker via orthology, IEA based on AZGP1 (Hsa) | implicated via orthology, IEA based on HFE (Hsa)
- tgfbr2: implicated via orthology, IEA based on Tgfbr2 (Rno)
- il17rc: marker via orthology, IEA based on Il17rc (Rno)
- mmp2: marker via orthology, IEA based on Mmp2 (Rno)
- mr1l: implicated via orthology, IEA based on HFE (Hsa)
- mhc1-uba14: implicated via orthology, IEA based on HFE (Hsa)
- mhc1-uba7.6: marker via orthology, IEA based on AZGP1 (Hsa) | implicated via orthology, IEA based on HFE (Hsa)
- mhc1-uba1.2: marker via orthology, IEA based on AZGP1 (Hsa) | implicated via orthology, IEA based on HFE (Hsa)
- eln1: marker via orthology, IEA based on Eln (Rno)
- LOC105946938: marker via orthology, IEA based on Il1b (Rno)
- ptn: marker via orthology, IEA based on Ptn (Rno)
- b2m: marker via orthology, IEA based on B2m (Rno)
- met: marker via orthology, IEA based on Met (Rno)
- LOC100487846: marker via orthology, IEA based on Cyp3a9 (Rno)
- ace: implicated via orthology, IEA based on ACE (Hsa) | marker via orthology, IEA based on ACE (Hsa), Ace (Rno); IEA based on Ace (Rno)
- edn1: marker via orthology, IEA based on Edn1 (Rno)
- mhc1-uca: marker via orthology, IEA based on AZGP1 (Hsa) | implicated via orthology, IEA based on HFE (Hsa)
- gpc3 (glypican 3): marker via orthology, IEA based on GPC3 (Hsa)
- gli3: marker via orthology, IEA based on GLI3 (Hsa)
- golm1: marker via orthology, IEA based on GOLM1 (Hsa)
- egfr: marker via orthology, IEA based on EGFR (Hsa)
- cps1: marker via orthology, IEA based on Cps1 (Rno)
- krt18: marker via orthology, IEA based on Krt18 (Rno); IEA based on KRT18 (Hsa) | implicated via orthology, IEA based on KRT18 (Hsa)
- cdk2: marker via orthology, IEA based on Cdk2 (Rno)
- selp: marker via orthology, IEA based on Selp (Rno)
- bcl2: marker via orthology, IEA based on Bcl2 (Rno)
- dag1: marker via orthology, IEA based on Dag1 (Rno)
- XB5810166: marker via orthology, IEA based on Crp (Rno)
- rhoc: marker via orthology, IEA based on Rhoa (Rno)
- cyp3a5: marker via orthology, IEA based on Cyp3a9 (Rno)
- mhc1-uba13.4 (major histocompatibility complex, class 1, UB alpha chain, subfamily 13, member 4): marker via orthology, IEA based on AZGP1 (Hsa) | implicated via orthology, IEA based on HFE (Hsa)
- LOC108644479: marker via orthology, IEA based on Crp (Rno)
- nr1h4: marker via orthology, IEA based on Nr1h4 (Rno)
- ass1: marker via orthology, IEA based on Ass1 (Rno)
- ghr: marker via orthology, IEA based on Ghr (Rno)
- LOC100485197: marker via orthology, IEA based on Muc2 (Rno)
- gpt: marker via orthology, IEA based on Gpt (Rno); IEA based on GPT (Hsa)
- axin1: marker via orthology, IEA based on AXIN1 (Hsa)
- mhc1-uba6: marker via orthology, IEA based on AZGP1 (Hsa) | implicated via orthology, IEA based on HFE (Hsa)
- kcnn4: marker via orthology, IEA based on Kcnn4 (Rno)
- sod2: implicated via orthology, IEA based on SOD2 (Hsa)
- epx: implicated via orthology, IEA based on MPO (Hsa)
- col1a2: marker via orthology, IEA based on Col1a2 (Rno)
- foxo1: marker via orthology, IEA based on Foxo1 (Rno)
- LOC100487769 (C-reactive protein): marker via orthology, IEA based on Crp (Rno)
- xilr1: implicated via orthology, IEA based on KIR3DS1 (Hsa)
- itgb3: implicated via orthology, IEA based on ITGB3 (Hsa)
- mhc1-uba16.2: implicated via orthology, IEA based on HFE (Hsa) | marker via orthology, IEA based on AZGP1 (Hsa)
- mthfr: implicated via orthology, IEA based on MTHFR (Hsa)
- col6a2: marker via orthology, IEA based on Col6a2 (Rno)
- XB5886928: marker via orthology, IEA based on Crp (Rno)
- birc5: marker via orthology, IEA based on Birc5 (Rno)
- mhc1-uba13.2: implicated via orthology, IEA based on HFE (Hsa)
- LOC101730495: marker via orthology, IEA based on Crp (Rno)
- arg1: marker via orthology, IEA based on Arg1 (Rno)
- fas: marker via orthology, IEA based on Fas (Rno)
- f2 (coagulation factor II, thrombin): marker via orthology, IEA based on F2 (Hsa)
- adm: marker via orthology, IEA based on Adm (Rno)
- ccn2: marker via orthology, IEA based on Ccn2 (Rno) | implicated via orthology, IEA based on Ccn2 (Rno)
- mhc1-uba4: marker via orthology, IEA based on AZGP1 (Hsa) | implicated via orthology, IEA based on HFE (Hsa)
- ece1: marker via orthology, IEA based on Ece1 (Rno)
- xilr2: implicated via orthology, IEA based on KIR3DS1 (Hsa)
- spag9: implicated via orthology, IEA based on SPAG9 (Hsa)
- mhc1-uba12: implicated via orthology, IEA based on HFE (Hsa) | marker via orthology, IEA based on AZGP1 (Hsa)
- cxcl2: marker via orthology, IEA based on CXCL8 (Hsa)
- ccn4: marker via orthology, IEA based on Ccn4 (Rno)
- kdrl: marker via orthology, IEA based on Flt1 (Rno)
- LOC100494645: marker via orthology, IEA based on Crp (Rno)
- cxcl8b.2: marker via orthology, IEA based on CXCL8 (Hsa)
- adar: implicated via orthology, IEA based on ADAR (Hsa)
- tgfbr1: implicated via orthology, IEA based on TGFBR1 (Hsa), Tgfbr1 (Rno) | marker via orthology, IEA based on Tgfbr1 (Rno)
- anp32a: implicated via orthology, IEA based on ANP32A (Hsa)
- bpi5: marker via orthology, IEA based on Lbp (Rno)
- itih4: marker via orthology, IEA based on ITIH4 (Hsa)
- bak1: marker via orthology, IEA based on Bak1 (Rno)
- f5: marker via orthology, IEA based on F5 (Hsa); IEA based on F5 (Rno) | implicated via orthology, IEA based on F5 (Hsa)
- slc6a4: implicated via orthology, IEA based on SLC6A4 (Hsa)
- gsta4: implicated via orthology, IEA based on Gsta4 (Rno)
- f3: implicated via orthology, IEA based on F3 (Rno) | marker via orthology, IEA based on F3 (Hsa)
- hnf4a: marker via orthology, IEA based on HNF4A (Hsa)
- XB5857568: implicated via orthology, IEA based on Apoa1 (Rno) | marker via orthology, IEA based on APOA1 (Hsa)
- tnf: marker via orthology, IEA based on Tnf (Rno); IEA based on TNF (Hsa)
- fbn1 (fibrillin 1): marker via orthology, IEA based on Fbn1 (Rno)
- vash1: marker via orthology, IEA based on VASH1 (Hsa)
- lpcat2: marker via orthology, IEA based on Lpcat2 (Rno)
- mhc2-daa: implicated via orthology, IEA based on HLA-DPA1 (Hsa); IEA based on HLA-DQA1 (Hsa)
- pkhd1: implicated via orthology, IEA based on PKHD1 (Hsa)
- focad: implicated via orthology, IEA based on focad (Dre)
- cyp7a1: implicated via orthology, IEA based on Cyp7a1 (Rno)
- mtor (mechanistic target of rapamycin kinase): marker via orthology, IEA based on Mtor (Rno)
- bpi: marker via orthology, IEA based on Lbp (Rno)
- rad50: implicated via orthology, IEA based on Rad50 (Rno)
- cxcl8a: marker via orthology, IEA based on CXCL8 (Hsa)
- irf5: marker via orthology, IEA based on IRF5 (Hsa)
- ramp2: marker via orthology, IEA based on Ramp2 (Rno)
- pik3cg: implicated via orthology, IEA based on Pik3cg (Rno)
- vwf: marker via orthology, IEA based on VWF (Hsa), Vwf (Rno)
- ifnl3.4: implicated via orthology, IEA based on IFNL3 (Hsa)
- parp1: marker via orthology, IEA based on PARP1 (Hsa)
- lgals3: marker via orthology, IEA based on LGALS3 (Hsa), Lgals3 (Rno)
- cygb: implicated via orthology, IEA based on Cygb (Rno)
- adrb1: marker via orthology, IEA based on Adrb1 (Rno)
- xrcc1: implicated via orthology, IEA based on XRCC1 (Hsa)
- dmbt1l: marker via orthology, IEA based on CD163 (Hsa)
- apcs.2: marker via orthology, IEA based on CRP (Hsa), Crp (Rno)
- LOC100485927: implicated via orthology, IEA based on Tlr2 (Rno)
- angpt1: marker via orthology, IEA based on Angpt1 (Rno)
- pparg: implicated via orthology, IEA based on Pparg (Rno)
- bpil (bactericidal permeability increasing protein like): marker via orthology, IEA based on Lbp (Rno); IEA based on LBP (Hsa)
- utp4: implicated via orthology, IEA based on UTP4 (Sce)
- LOC116408033: implicated via orthology, IEA based on IFNA2 (Hsa)
- LOC100498223: marker via orthology, IEA based on Muc2 (Rno)
- itgb6: marker via orthology, IEA based on ITGB6 (Hsa) | implicated via orthology, IEA based on Itgb6 (Rno)
- myc: marker via orthology, IEA based on MYC (Hsa)
- rela: marker via orthology, IEA based on Rela (Rno)
- gstt1 (glutathione S-transferase theta 1): implicated via orthology, IEA based on GSTT1 (Hsa)
- smo: implicated via orthology, IEA based on Smo (Rno)
- LOC100497748 (thrombomodulin): marker via orthology, IEA based on Thbd (Rno)
- dnmt1: marker via orthology, IEA based on Dnmt1 (Rno)
- acvr2a: marker via orthology, IEA based on Acvr2a (Rno)
- klkb1: marker via orthology, IEA based on Klkb1 (Rno)
- nqo1: implicated via orthology, IEA based on Nqo1 (Rno)
- mmp1: marker via orthology, IEA based on Mmp1 (Rno) | implicated via orthology, IEA based on Mmp1 (Rno)
- LOC100497756: marker via orthology, IEA based on Muc2 (Rno)
- crp.1: marker via orthology, IEA based on CRP (Hsa), Crp (Rno)
- azgp1 (provisional): implicated via orthology, IEA based on HFE (Hsa)
- cdk4: marker via orthology, IEA based on Cdk4 (Rno)
- anxa1.3 (annexin A1 gene 3): marker via orthology, IEA based on Anxa1 (Rno)
- stat5b: implicated via orthology, IEA based on Stat5a (Rno)
- rida: implicated via orthology, IEA based on Rida (Rno)
- slc12a3: marker via orthology, IEA based on Slc12a3 (Rno)
- gch1: marker via orthology, IEA based on Gch1 (Rno)
- acta2 (actin alpha 2, smooth muscle): marker via orthology, IEA based on Acta2 (Rno)
- jak2: marker via orthology, IEA based on Jak2 (Rno); IEA based on JAK2 (Hsa), Jak2 (Rno)
- smad4: marker via orthology, IEA based on Smad4 (Rno)
- ptgs2: implicated via orthology, IEA based on PTGS2 (Hsa)
- alad (aminolevulinate dehydratase): marker via orthology, IEA based on ALAD (Hsa), Alad (Rno)
- gstm1: implicated via orthology, IEA based on GSTM1 (Hsa) | marker via orthology, IEA based on Gstm1 (Rno)
- gclc: implicated via orthology, IEA based on Gclc (Rno)
- serpinh1: marker via orthology, IEA based on SERPINH1 (Hsa)
- mpo: implicated via orthology, IEA based on MPO (Hsa)
- vegfb: marker via orthology, IEA based on VEGFA (Hsa)
- enpp2: marker via orthology, IEA based on Enpp2 (Rno)
- LOC100490280: marker via orthology, IEA based on Muc2 (Rno)
- pdcd10: marker via orthology, IEA based on PDCD10 (Hsa)
- fah (fumarylacetoacetate hydrolase (fumarylacetoacetase)): implicated via orthology, IEA based on Fah (Rno)
- smad1: marker via orthology, IEA based on Smad1 (Rno)
- vim: marker via orthology, IEA based on Vim (Rno)
- dbh: marker via orthology, IEA based on Dbh (Rno)
- adrb2: marker via orthology, IEA based on Adrb2 (Rno)
- hmox1 (heme oxygenase 1): implicated via orthology, IEA based on Hmox1 (Rno)
- pdxk: marker via orthology, IEA based on Pdxk (Rno)
- LOC100489750: marker via orthology, IEA based on Crp (Rno)
- thbd: marker via orthology, IEA based on Thbd (Rno)
- akap12: marker via orthology, IEA based on Akap12 (Rno)
- stat3: implicated via orthology, IEA based on Stat3 (Rno)
- pdgfd: marker via orthology, IEA based on Pdgfd (Rno)
- mhc1-uba7.3: implicated via orthology, IEA based on HFE (Hsa)
- LOC100489659 (C-reactive protein): marker via orthology, IEA based on Crp (Rno)
- mhc1-uba7.4: implicated via orthology, IEA based on HFE (Hsa)
- muc2 (mucin 2, oligomeric mucus/gel-forming): marker via orthology, IEA based on Muc2 (Rno)
- mif: marker via orthology, IEA based on Mif (Rno)

Further genes annotated to more specific terms (54):
- cd68 (CD68 molecule)
- fabp2 (fatty acid binding protein 2)
- ca1 (carbonic anhydrase I)
- cnp (2',3'-cyclic nucleotide 3' phosphodiesterase)
- pde5a (phosphodiesterase 5A)
- ddr1 (discoidin domain receptor tyrosine kinase 1)
- alpl
- tm7sf2 (transmembrane 7 superfamily member 2)
- abca1 (ATP binding cassette subfamily A member 1)
- ren (renin)
- cd14 (CD14 molecule)
- mmp9.2 (matrix metallopeptidase 9 gene 2)
- LOC100497914 (complement C3)
- tlr9 (toll like receptor 9)
- LOC100492134 (complement C3)
- foxp3 (forkhead box P3)
- slc30a10 (solute carrier family 30 member 10)
- il12rb1 (interleukin 12 receptor subunit beta 1)
- LOC100491968 (complement C3)
- LOC100497762 (complement C3)
- LOC100487834 (aquaporin-4)
- alpi (alkaline phosphatase, intestinal, gene 1)
- lbr (lamin B receptor)
- slco1c1 (solute carrier organic anion transporter family member 1C1)
- abcc2 (ATP binding cassette subfamily C member 2)
- hhip (hedgehog interacting protein)
- nr1d1 (nuclear receptor subfamily 1 group D member 1)
- nup62 (nucleoporin 62kDa)
- cdkn1a (cyclin-dependent kinase inhibitor 1A)
- dnase1l2 (deoxyribonuclease I-like 2)
- ddr2 (discoidin domain receptor tyrosine kinase 2)
- ppargc1a (PPARG coactivator 1 alpha)
- LOC100492966 (A.superbus venom factor 1)
- c3 (complement C3)
- rps6kb1 (ribosomal protein S6 kinase B1)
- LOC108646250 (complement C3)
- map3k14 (mitogen-activated protein kinase kinase kinase 14)
- serpinf1 (serpin peptidase inhibitor, clade F (alpha-2 antiplasmin, pigment epithelium derived factor), member 1)
- ca2 (carbonic anhydrase 2)
- rock2 (Rho-associated, coiled-coil containing protein kinase 2)
- LOC101734099 (complement C3)
- nr3c1 (nuclear receptor subfamily 3 group C member 1)
- aldh2 (aldehyde dehydrogenase 2 family member)
- gabrg2 (gamma-aminobutyric acid (GABA) A receptor, gamma 2)
- zc3h12a (zinc finger CCCH-type containing 12A)
- slco1a2 (solute carrier organic anion transporter family member 1A2)
- alpi.2 (alkaline phosphatase, intestinal, gene 2)
- tg (thyroglobulin)
- polg (polymerase (DNA) gamma, catalytic subunit)
- stat4 (signal transducer and activator of transcription 4)
- aqp4 (aquaporin 4)
- il10ra (interleukin 10 receptor subunit alpha)
- hamp (hepcidin 1)
- msn (moesin)

Disease: liver cirrhosis
Liver disease in which the normal microcirculation, the gross vascular anatomy, and the hepatic architecture have been variably destroyed and altered with fibrous septa surrounding regenerated or regenerating parenchymal nodules.
Identifier: DOID:5082
Synonyms: cirrhosis; cirrhosis of liver; hepatic cirrhoses; Hepatic Cirrhosis; Hepatic Fibrosis; liver cirrhoses
Parent terms: is a liver disease; is a Fibrosis
Child terms with annotated genes: Alpers-Huttenlocher syndrome (3); hypermanganesemia with dystonia 1 (1); primary biliary cholangitis (94); alcoholic liver cirrhosis (36)
